Organism: Saccharomyces cerevisiae S288C
Source: Gene Ontology annotations
Aspect: molecular function
Evidence codes: IDA direct assay; IMP mutant phenotype

Genes annotated directly (1):
- RPN11 (proteasome regulatory particle lid subunit RPN11): enables, IMP PMID:10894734; IDA PMID:11555637; IMP PMID:11555637

GO term: azetidine-2-carboxylic acid acetyltransferase activity
Catalysis of the reaction: L-azetidine-2-carboxylic acid + acetyl-CoA = CoA-SH + N-acetyl azetidine-2-carboxylic acid.
Identifier: GO:0046941
Parent terms: is a N-acetyltransferase activity
